Organism: Schizosaccharomyces pombe
Source: PomBase single-locus phenotype annotations

Genes whose perturbation gives this phenotype (2):
- alp14 (microtubule polymerase alp14): alp14-1270 (unknown, Not assayed or wild type, microscopy) PMID:11432827
- alp7 (kinetochore-associated protein Alp7): alp7delta (deletion, microscopy) PMID:16481403

Further genes annotated to more specific terms (1):
- gtb1 (gamma-tubulin)

Phenotype: abnormal post-anaphase array morphology
A physical cellular phenotype observed in the vegetative growth phase of the life cycle in which the size, shape, or structure of the post-anaphase array of microtubules is abnormal.
Identifier: FYPO:0004317
Synonyms: abnormal post-anaphase array morphology during vegetative growth; abnormal post-anaphase microtubule array morphology
Parent terms: is a abnormal microtubule cytoskeleton morphology during vegetative growth; is a abnormal post-anaphase array
Child terms with annotated genes: enlarged post-anaphase array with increased number of microtubules (1)
